Gene set: TRANILAST
Species: Homo sapiens
Database: Harmonizome dataset DGIdb Drug Targets 2026
Link: https://dgidb.org/results?searchType=drug&searchTerms=TRANILAST
Set type: drug
Association: protein-drug associations by data aggregation and curation
Measurement: association by data aggregation

Genes (12):
- ATP7B (ATPase copper transporting beta)
- TRPV2 (transient receptor potential cation channel subfamily V member 2)
- STS (steroid sulfatase)
- ARSA (arylsulfatase A)
- UGT1A1 (UDP glucuronosyltransferase family 1 member A1)
- PKM (pyruvate kinase M1/2)
- NPC1 (NPC intracellular cholesterol transporter 1)
- RAB9A (RAB9A, member RAS oncogene family)
- HRH1 (histamine receptor H1)
- HPGD (15-hydroxyprostaglandin dehydrogenase)
- ATAD5 (ATPase family AAA domain containing 5)
- TP53 (tumor protein p53)
